Organism: Homo sapiens
Source: GeneSigDB
Tissue: Breast
Study organism: Human
Platform: affy_U133Plus2
Source paper: PMID 16651414, Supp21

Genes (1722):
AATF, ABAT, ABCC11, ABCC3, ABCC4, ABCF1, ABHD14B, ABLIM3, AC008073.5, AC012318.1, AC016745.2, AC023024.1, AC026271.3, AC040173.1, AC073610.5, AC087465.1, AC093323.3, AC096579.7, AC104699.1, AC110619.2, AC129778.7, AC233264.4, AC233264.5, ACAA1, ACACA,
ACADSB, ACAP1, ACAT1, ACOT7, ACOX2, ACTA2, ACTG2, ACTL8, ACTN1, ADA2, ADAM12, ADAM17, ADAM19, ADAMDEC1, ADAMTS12, ADAMTS15, ADAMTS2, ADAR, ADCY1, ADCY9, ADD1, ADGRA2, ADIPOR2, ADIRF, ADK,
ADNP, ADPGK, AE000661.28, AEBP1, AEBP2, AF042090.2, AFF3, AGL, AGR2, AGR3, AGTPBP1, AHNAK, AHSA1, AIF1, AIM2, AK2, AKNA, AKR7A3, AL121833.1, AL844908.5, AL928654.7, ALOX5, ALOX5AP, ALYREF, AMOTL2,
ANAPC16, ANGPTL2, ANKRD13D, ANKRD30A, ANKRD36B, ANKRD36BP2, ANKRD44, ANLN, ANTXR1, ANTXR2, ANXA1, ANXA2, ANXA2P2, ANXA5, ANXA7, ANXA8, ANXA9, AP000347.4, APBB1IP, APOBEC3A, APOBEC3G, APOC1, APOE, APOL1, APOL3,
APOL6, AR, AREG, ARFGEF1, ARFGEF2, ARFGEF3, ARFIP2, ARHGAP15, ARHGAP23, ARHGAP25, ARHGAP30, ARHGAP45, ARHGAP9, ARL4C, ARMC1, ARPC5, ARPC5L, ASAP1, ASH2L, ASPM, ASPN, ATAD2, ATF3, ATF5, ATOSA,
ATP2A2, ATP5F1C, ATP5F1D, ATP5F1E, ATP5IF1, ATP5MC2, ATP5MC3, ATP5ME, ATP5MG, ATP5MJ, ATP5MK, ATP5PB, ATP5PF, ATP5PO, ATP6AP1, ATP6V1B2, ATP6V1C1, ATP8B1, ATP9A, ATRAID, AURKA, AXL, AZIN1, B2M, BAG4,
BAG6, BANK1, BBOF1, BBOX1, BBS1, BCAM, BCAS1, BCAT1, BCL11B, BCL2A1, BGN, BIN1, BIRC3, BIRC5, BLCAP, BLOC1S2, BLTP2, BPNT2, BRD2, BRF2, BST2, BTF3, BTK, BTN3A1, BTN3A2,
BTN3A3, BUB1B, C11orf24, C17orf58, C1orf116, C1orf162, C1QA, C1QB, C1QBP, C1QC, C1R, C1S, C3, C3AR1, C5orf24, CA12, CACNA2D2, CACNB1, CAD, CALHM6, CAMK2N1, CAMLG, CANT1, CAPN13, CAPN8,
CAPZA1, CARM1, CASC3, CASP1, CAVIN1, CBFA2T3, CBX2, CBX7, CCDC142, CCDC69, CCDC74A, CCDC80, CCL13, CCL18, CCL19, CCL2, CCL4, CCL5, CCL8, CCN1, CCN2, CCN5, CCNB1, CCNB1IP1, CCNB2,
CCND1, CCNE1, CCNE2, CCR1, CCR5, CCT7, CD14, CD163, CD19, CD2, CD274, CD37, CD38, CD3D, CD4, CD48, CD5, CD52, CD53, CD59, CD63, CD72, CD74, CD79A, CD83,
CD84, CD8A, CD93, CDC20, CDC42SE2, CDC7, CDCA2, CDCA3, CDH11, CDK1, CDK12, CDK17, CDK2AP2, CDKAL1, CDKN2A, CEACAM5, CELF2, CELSR2, CEMIP, CENPF, CENPU, CEP126, CFB, CHAD, CHCHD1,
CHCHD2, CHCHD7, CHERP, CHKA, CHMP4B, CIRBP, CISD3, CKS2, CLCF1, CLCN3, CLEC4A, CLEC7A, CLNS1A, CLSTN2, CMAS, CMBL, CMPK2, CMSS1, CMTM3, CMTM7, CNIH4, CNPY2, CNTNAP2, COL10A1, COL11A1,
COL12A1, COL15A1, COL1A1, COL1A2, COL3A1, COL5A1, COL5A2, COL6A3, COL8A1, COLGALT1, COMMD1, COMMD6, COPS5, COPS7A, COPS9, COPZ1, CORO1A, CORO1B, COTL1, COX16, COX4I1, COX5B, COX6C, COX7A2, COX7A2L,
COX7B, COX7C, COXFA4, CPEB2, CPNE1, CPNE3, CPNE5, CPSF3, CPT1A, CPVL, CREB3L4, CRIPAK, CRISPLD2, CRLF3, CRTAP, CRYZ, CSE1L, CSF1R, CSF2RB, CSMD3, CSNK1A1, CSNK2B, CST3, CTB-79E8.3, CTD-2165H16.1,
CTDSP1, CTHRC1, CTPS1, CTSA, CTSB, CTSC, CTSH, CTSK, CTSL, CTSS, CTTN, CWC15, CWC25, CX3CL1, CXCL10, CXCL11, CXCL12, CXCL13, CXCL2, CXCL9, CXCR6, CXXC5, CYB5R1, CYBA, CYBB,
CYGB, CYP2B6, CYP4Z1, CYP4Z2P, CYRIB, CYS1, CYTIP, DAB2, DACH1, DALRD3, DAZAP2, DBI, DCAF12, DCAF13, DCAF16, DCN, DCPH1, DCTN2, DCUN1D5, DCXR, DDHD2, DDIAS, DDX11, DDX17, DDX27,
DDX39A, DDX47, DDX5, DDX52, DDX60, DEGS2, DENND3, DEPP1, DERA, DERL1, DFFA, DGKD, DHRS13, DHRS2, DHX57, DIMT1, DKK3, DNAJA1, DNAJC12, DNAJC7, DNAJC9, DNALI1, DNM1L, DNMT1, DOCK8,
DOK3, DPM1, DPP3, DPT, DPYSL3, DRAM1, DSE, DTD2, DTL, DTX3L, DUSP1, DUSP14, DYNLL1, DYNLRB1, DYNLT1, E2F2, EBAG9, EBPL, ECHDC3, ECT2, EDIL3, EDNRA, EEF1A1, EEF1A2, EEF1B2P3,
EFEMP2, EFHD2, EFR3A, EFTUD2, EGFR, EGR1, EGR2, EGR3, EHMT2, EIF2AK2, EIF3E, EIF3G, EIF3I, EIF4B, ELAPOR1, ELAVL2, ELOB, ELOC, ELOVL2, EMB, EMC2, EML4, EMP3, ENPP2, ENY2,
EPB41L4A-AS1, EPHB3, EPOP, EPSTI1, ERAL1, ERBB2, ERBB4, ERGIC2, ERGIC3, ERH, ERLIN2, ESD, ESR1, ETFA, ETS1, ETV6, EVI2A, EVI2B, EVL, EZH2, F13A1, FAAH, FADD, FAF1, FAM110C,
FAM174A, FAM174B, FAM193B, FAM20A, FAM222B, FAM234B, FAM241A, FAM91A1, FANCI, FAP, FARSA, FARSB, FASN, FAU, FBLIM1, FBLN1, FBLN5, FBN1, FBP1, FBRSL1, FBXL14, FBXL20, FBXL7, FBXO32, FBXO6,
FCER1G, FCGR2C, FCGR3B, FCHSD2, FCRL3, FCRL5, FDCSP, FDX1, FEN1, FERMT2, FGD2, FGD3, FGFR1OP2, FGL2, FILIP1L, FITM2, FKBP4, FLI1, FLNA, FLOT2, FLRT2, FMO2, FMOD, FN1, FNDC1,
FNDC3B, FOS, FOSB, FOXA1, FOXM1, FOXP1, FPR3, FRMD6, FSIP1, FSTL1, FTLP3, FUNDC2, FUT8, FXYD6, FYB1, FYB2, FYN, FZD1, G6PC3, GAB2, GABBR1, GAL, GALNT6, GAMT, GAPDH,
GAPDHP73, GART, GAS5, GASK1B, GATA3, GATD3, GBP1, GBP2, GBP4, GBP5, GDF15, GET1, GFRA1, GGH, GHITM, GID8, GIMAP4, GIMAP7, GINS1, GJB2, GLRX3, GLT8D2, GM2A, GNAS, GNG10,
GNG12, GNL3, GNLY, GNPTAB, GOLT1B, GPD1L, GPM6A, GPNMB, GPR18, GPRC5A, GPSM2, GPX4, GRB7, GREB1, GREM1, GRN, GS1-111G14.1, GSS, GSTO1, GTF2H5, GTF3C2, GVINP1, GZMB, H2AJ, H2AX,
H2AZ1, H2AZ2, HCG11, HCK, HCLS1, HCP5, HDDC2, HEBP2, HECA, HEG1, HERC5, HERC6, HID1, HIKESHI, HINT1, HINT2, HLA-A, HLA-B, HLA-C, HLA-DMA, HLA-DMB, HLA-DOA, HLA-DPA1, HLA-DPB1, HLA-DQA2,
HLA-DQB1, HLA-DRA, HLA-DRB1, HLA-E, HLA-F, HLA-G, HLA-J, HMGA1, HMGB3, HMGCS2, HNRNPA3, HNRNPC, HNRNPDL, HNRNPL, HNRNPUL1, HRCT1, HS6ST3, HSPG2, HSPH1, HTRA1, HUWE1, HYPK, IAH1, IARS1, ICAM1,
ICAM2, ICAM3, IDI1, IDO1, IER2, IFI16, IFI27, IFI35, IFI44, IFI44L, IFI6, IFIH1, IFIT1, IFIT2, IFIT3, IFIT5, IFITM1, IFITM2, IFITM3, IFT20, IGFBP4, IGFBP7, IGHA1, IGHGP, IGHM,
IGHV1-2, IGHV1-69, IGHV3-20, IGHV3-21, IGHV3-23, IGHV3-30, IGHV3-7, IGHV3-72, IGHV3-9, IGHV4-34, IGHV4-61, IGKC, IGKJ5, IGKV1-13, IGKV1-37, IGKV1D-17, IGKV3-20, IGKV4-1, IGLC2, IGLJ3, IGLL3P, IGLL5, IGLV1-47, IGLV3-10, IGLV3-19,
IGLV3-25, IGLV7-43, IKZF1, IKZF3, IL10RA, IL15, IL15RA, IL16, IL17RD, IL1R1, IL27RA, IL2RB, IL2RG, IL32, IL7R, ILF3, IMMT, IMPA1, IMPDH2, INHBA, INPP4B, INPP5D, INTS13, INTS4, INTS8,
IQGAP3, IRAG2, IRF1, IRF3, IRF4, IRF7, IRF8, IRF9, IRS1, ISG15, ISG20, ISLR, ITGA11, ITGAL, ITGAM, ITGB2, ITGB5, ITGBL1, ITK, ITM2C, ITPR3, JAK2, JAK3, JCHAIN, JPT1,
JUN, JUNB, JUP, KANK1, KAT6B, KCNB1, KCNJ3, KCNMB1, KCTD6, KDM2A, KDM4B, KHSRP, KIAA0232, KIAA1143, KIF2C, KIFC1, KLC1, KLF6, KLHDC3, KLHDC7B, KLK10, KLK5, KLK6, KLK7, KLRB1,
KMT5B, KPNA2, KPNB1, KRAS, KRT14, KRT15, KRT18, KRT5, KRT6A, KRT6B, KRT8, LAIR1, LAMA5, LAMB1, LAMB2, LAMP3, LAMTOR5, LAP3, LAPTM5, LASP1, LATS2, LAX1, LBR, LCK, LCP1,
LCP2, LETMD1, LFNG, LGALS9, LGMN, LHFPL2, LILRB1, LIN7A, LL22NC03-80A10.6, LMNA, LONRF2, LOX, LOXL1, LOXL4, LPXN, LRATD2, LRBA, LRP6, LRP8, LRPPRC, LRRC14B, LRRC15, LRRC42, LSM1, LSM12,
LSM5, LSM7, LSP1, LTB, LTBP2, LTBR, LUM, LURAP1L, LY6E, LY75, LY9, LYPLA1, LYZ, M6PR, MAF, MAFF, MAGED2, MAP4K1, MAPT, MARVELD2, MBD6, MCM2, MCM3, MCM4, MCM6,
MCM7, MCOLN2, MCTS1, MDH1, MDN1, MED1, MED21, MED24, MELK, MEMO1, METRN, METTL9, MFAP5, MGST3, MICOS10, MIEN1, MIR106B, MIR1245A, MIR155, MIR650, MKI67, MLF2, MLKL, MLLT6, MLPH,
MMP1, MMP12, MMP2, MMP9, MNDA, MOAP1, MORF4L2, MPEG1, MRC2, MRFAP1, MRFAP1L1, MROH1, MRPL13, MRPL14, MRPL15, MRPL27, MRPL37, MRPL4, MRPL41, MRPL42, MRPL45, MRPL51, MRPL57, MRPS18C, MRPS23,
MRPS24, MRPS35, MS4A1, MS4A4A, MS4A6A, MSL1, MSMB, MSRB1, MSRB2, MSRB3, MT1P3, MTDH, MTERF2, MTERF3, MTFR1, MTHFD2, MX1, MX2, MXRA5, MXRA8, MYADM, MYBL2, MYD88, MYL6, MYL9,
MYO1G, MZF1, NAA38, NACA, NADSYN1, NAPSB, NAT1, NAT10, NBEAL1, NBN, NCAPD2, NCAPG2, NCF1, NCOA2, NCOA6, NDC1, NDFIP1, NDUFA1, NDUFA11, NDUFA12, NDUFA2, NDUFA6, NDUFA7, NDUFA9, NDUFAB1,
NDUFAF6, NDUFB1, NDUFB10, NDUFB11, NDUFB3, NDUFB6, NDUFB8, NDUFB9, NDUFS5, NDUFS8, NDUFV1, NECAB3, NEDD9, NEK9, NELFCD, NELL1, NENF, NFATC2, NFKB2, NHERF1, NHP2, NID1, NID2, NISCH, NKAIN1,
NLK, NLN, NLRC3, NLRC5, NME1-NME2, NME2, NME3, NMI, NOL4L, NOLC1, NOP10, NOP16, NOP2, NOSTRIN, NPC2, NPDC1, NPEPPS, NPR2, NR4A1, NRAS, NSA2, NSD3, NUDCD1, NUDT4, NUF2,
NUFIP2, NUP62, NUSAP1, OAS1, OAS2, OAS3, OASL, OLFML2A, OLFML2B, OLFML3, OPTN, ORMDL2, ORMDL3, OS9, OSBPL1A, OSBPL2, OSGIN2, OST4, OTUB1, P2RY10, P2RY8, P4HTM, PAK1, PALLD, PANK3,
PAPLN, PARK7, PARP1, PARP12, PARP14, PARP9, PARVA, PARVG, PAX5, PBK, PCGF2, PCLAF, PCNA, PCOLCE, PDCD6IP, PDGFC, PDGFRA, PDGFRB, PDHB, PDK1, PECAM1, PEDS1, PEX5, PFDN5, PFN1,
PGAP3, PGR, PGRMC2, PHB1, PHB2, PHF11, PHF20L1, PHYH, PIGP, PIGS, PIGT, PIK3AP1, PIK3CD, PIM2, PIP, PIP4K2B, PITPNM1, PLA2G2D, PLA2G7, PLAC8, PLAU, PLEK, PLEKHF1, PLEKHF2, PLPBP,
PLPP5, PLSCR1, PLXDC1, PMP22, PNOC, POLD4, POLDIP2, POLE4, POLR1E, POLR2E, POLR2I, POLR2K, POMP, POSTN, POU2AF1, PPA1, PPA2, PPDPF, PPFIA1, PPIC, PPM1G, PPM1K, PPP1CA, PPP1R16B, PPP1R18,
PPP1R3C, PPP6R3, PRC1, PRDX3, PREX1, PRF1, PRKCB, PRKD2, PRKDC, PRLR, PRPF19, PRPF6, PRR11, PRR15, PRRC2A, PRRT3, PRRX1, PSAP, PSMA2, PSMA3, PSMA4, PSMA6, PSMB1, PSMB2, PSMB3,
PSMB5, PSMB6, PSMB8, PSMB8-AS1, PSMB9, PSMD10, PSMD3, PSME3, PSMG1, PTAFR, PTCHD1, PTDSS1, PTGDS, PTGER4, PTOV1, PTPN2, PTPN6, PTPRC, PTPRCAP, PTPRT, PTRHD1, PTTG1, PURA, PVALB, PXDC1,
QARS, RAB11FIP1, RAB1B, RAB22A, RAB26, RAB27B, RAB2A, RAB3D, RAB5B, RABAC1, RABEP1, RAC2, RACGAP1, RACK1, RAD21, RAD23A, RAD9A, RAE1, RAI14, RAI2, RALGAPA1, RAPGEFL1, RARA, RARRES2, RASGRP1,
RASSF2, RASSF4, RASSF5, RBIS, RBM4, RBM5, RBM6, RBMX, RBX1, RCSD1, RECK, RECQL, REEP1, REEP5, REEP6, RELB, RERG, RET, REXO2, RFFL, RFTN1, RGCC, RGL2, RGS2, RHBDF2,
RHOG, RIGI, RIMS2, RIMS4, RIN2, RIPK2, RMDN1, RNASE1, RNASE6, RNASEH2A, RNF103, RNF130, RNF139, RNF181, RNF19B, RNF213, RNU7-1, ROGDI, ROMO1, RP11-1280I22.1, RP11-16F15.1, RP11-209A2.1, RP11-20F24.4, RP11-298C3.2, RP11-317N8.2,
RP11-347C12.2, RP11-466H18.1, RP11-473I1.1, RP11-592N21.1, RP11-60I3.5, RP11-613M10.9, RP11-658F2.8, RP11-691N7.6, RP11-785H5.1, RP11-864I4.1, RP11-884K10.5, RP13-258O15.1, RP3-486D24.1, RP3-507I15.1, RP4-595K12.1, RP4-781L3.1, RP5-1068H6.3, RP6-11O7.2, RPA3, RPIA, RPL10A, RPL11, RPL13, RPL13A, RPL14,
RPL15, RPL18, RPL18A, RPL19, RPL22, RPL22L1, RPL23, RPL24, RPL27, RPL29, RPL3, RPL30, RPL31, RPL34, RPL35, RPL35A, RPL36, RPL37A, RPL4, RPL5, RPL6, RPL7, RPL7AP6, RPL9P7, RPLP0,
RPS10, RPS11, RPS12, RPS13, RPS14, RPS15, RPS15A, RPS17, RPS18, RPS20, RPS21, RPS23, RPS24, RPS25, RPS27, RPS27A, RPS27L, RPS28, RPS29, RPS3, RPS3A, RPS4X, RPS5, RPS6, RPS7,
RPS9, RRM2, RSAD2, RSF1, RSL1D1, RSU1, RTN2, RTP4, RUBCNL, RUMY3, RUNX1, RUNX2, RUNX3, RUVBL1, RWDD1, S100A10, S100A13, S100A6, SAA1, SACK1D, SAMD9, SAMD9L, SAMHD1, SAP18, SAR1B,
SARS1, SASH3, SAV1, SCAND1, SCGB1D2, SCGB2A1, SCGB2A2, SCO2, SCPEP1, SCUBE2, SDHB, SDHD, SEC11A, SEC14L2, SEC22C, SEL1L3, SELENOH, SELENOW, SELL, SEMA3C, SEMA3F, SEMA4D, SEPHS2, SEPTIN6, SERINC3,
SERPINB9, SERPINF1, SERPING1, SF3B5, SFRP2, SFRP4, SGK3, SH3BGRL3, SHFL, SIDT1, SIGLEC10, SIGMAR1, SKIC8, SKP1, SLA, SLAMF6, SLAMF7, SLAMF8, SLC15A3, SLC16A6, SLC19A2, SLC22A5, SLC25A3, SLC25A32, SLC25A39,
SLC2A10, SLC2A4RG, SLC30A8, SLC35F2, SLC39A9, SLC46A1, SLC4A8, SLC6A14, SLC7A2, SLC7A5, SLC7A7, SLC7A8, SLCO2B1, SLIRP, SLPI, SMARCA4, SMARCC1, SMARCE1, SMC4, SMCO4, SMDT1, SNAI2, SNHG12, SNHG3, SNHG32,
SNHG6, SNHG7, SNHG8, SNORA11, SNORA21, SNORA31, SNORA3A, SNORA64, SNORA65, SNORA69, SNORA70, SNORA71, SNORA75, SNORA7A, SNORD33, SNORD34, SNORD35A, SNORD36A, SNORD38A, SNORD54, SNORD58A, SNORD60, SNORD68, SNORD73, SNORD83A,
SNORD83B, SNRPA, SNRPC, SNRPD2, SNX10, SOCS7, SOD1, SOSTDC1, SP100, SP110, SP140, SP140L, SPAG1, SPAG5, SPARC, SPATA20, SPCS1, SPDEF, SPG11, SPIB, SPOCK1, SPOCK2, SPON1, SPOPL, SPSB3,
SRCIN1, SRGN, SRM, SRP14, SRP19, SRPX, SRSF1, SRSF11, SRSF5, SRSF8, SS18L1, SSH2, SSH3, SSR1, SSRP1, ST8SIA6, STAMBPL1, STAP1, STARD10, STAT1, STAT2, STAT3, STAU1, STAU2, STK17B,
STK3, STK32B, STOML2, STRAP, STUB1, SUB1, SUCLG1, SULF1, SURF1, SYNCRIP, SYNM, SYNRG, SYTL2, SYTL4, SYTL5, TACC1, TACC3, TAF2, TAF4, TAGAP, TAGLN, TAP1, TAP2, TAPBP, TAPBPL,
TAPT1, TATDN1, TBC1D10C, TBC1D22A, TBC1D3P2, TBC1D9, TBCA, TCAP, TCEA1, TCEA3, TCEAL1, TCEAL3, TCEAL4, TCF19, TCL1A, TENM4, TENT5C, TERF1, TESMIN, TFAP2C, TFCP2L1, TFF1, TFF3, TFRC, TGFB1I1,
TGFBR2, THBS1, THBS2, THSD4, THY1, TIMCC, TIMM10, TIMM8B, TIMP2, TIMP3, TK1, TLCD1, TLR10, TLR2, TM2D3, TM4SF1, TM7SF3, TM9SF3, TMBIM1, TMBIM4, TMBIM6, TMC8, TMED8, TMEM134, TMEM14B,
TMEM14C, TMEM176A, TMEM176B, TMEM205, TMEM219, TMEM273, TMEM50B, TMEM59, TMEM63C, TMEM65, TMEM69, TMEM70, TMEM9, TMEM97, TNFAIP1, TNFAIP3, TNFAIP8, TNFRSF17, TNFRSF1B, TNFSF13B, TNIP1, TOB1, TOMM20, TOMM5, TOMM7,
TOP2A, TOP6BL, TOPBP1, TPCN1, TPD52, TPI1, TPM1, TPM2, TPM3, TPRG1, TPT1, TPX2, TRAF3IP3, TRAF4, TRAM1, TRAP1, TRBC2, TRGC2, TRIM14, TRIM22, TRIM29, TRIM3, TRIP13, TRMT10B, TSC22D3,
TSLIG3A, TSNAX, TSPAN1, TSPAN13, TSPAN31, TTC6, TTK, TUBB6, TUBG1, TXN, TXNDC17, TXNDC5, TYMP, TYMS, TYROBP, U47924.19, UBA52, UBA7, UBAP2, UBE2B, UBE2C, UBE2D3, UBE2J1, UBE2L6, UBE2N,
UBE2R2, UBE2T, UBE2V1, UBE2V2, UBL5, UBR5, UCKL1, UHRF1, UQCR11, UQCRB, UQCRC2, UQCRQ, USP18, UTP18, UTP23, UVSSA, UXT, VAMP8, VAPB, VAV3, VBP1, VCAN, VCL, VIM, VIRMA,
VKORC1, VMA12, VPS29, VSIG4, VSTM2A, WARS1, WAS, WASHC5, WBP11, WBP1L, WDFY1, WDFY4, WFS1, WIPF1, WIPF2, WNK4, WWP1, XAF1, XBP1, XXBAC-BPG246D15.9, YPEL3, YTHDF1, YTHDF3, YWHAQ, YWHAZ,
Z82188.1, ZBED2, ZBTB10, ZBTB4, ZC3H10, ZC3H12D, ZC3HAV1, ZCCHC7, ZEB1, ZEB2, ZFAS1, ZFP36, ZFP64, ZG16B, ZNF467, ZNF512B, ZNF580, ZNF652, ZNF703, ZNF706, ZNFX1, ZWINT

Signature: Breast_Bertucci06_2537genes
Suppl. Table 2: List of probe sets included in the 14 gene clusters shown in Figure 1
